Gene set: 1-phosphatidylinositol binding
Species: Homo sapiens
Database: Harmonizome dataset GO Molecular Function Annotations 2025
Description: Interacting selectively and non-covalently with phosphatidylinositol, any glycophospholipid with its sn-glycerol 3-phosphate residue is esterified to the 1-hydroxyl group of 1D-myo-inositol. (Gene Ontology, GO_0005545)
Link: http://amigo.geneontology.org/amigo/term/GO:0005545
Set type: molecular function
Association: gene-molecular function associations from curated gene annotations
Measurement: association by literature curation

Genes (15):
SCIN, ZFYVE1, WDFY1, EEA1, EPB41, FRMPD2, SESTD1, WDFY3, SNX9, ZFYVE9, SNX10, PICALM, SNAP91, ZFYVE16, SCARB1
